microRNA set: NONHSAG048320
Species: Homo sapiens
Database: miEAA, NPInter mature

microRNAs (7):
hsa-miR-19b-1-5p, hsa-miR-202-3p, hsa-miR-205-5p, hsa-miR-3681-3p, hsa-miR-379-3p, hsa-miR-4782-5p, hsa-miR-486-3p
